# tab1

Organism: Homo sapiens
Source: Harmonizome dataset GeneRIF Biological Term Annotations
Set type: biological term
Association: gene-biological term associations from literature-supported statements describing functions of genes
Measurement: association by literature curation

TGF-beta activated kinase 1/MAP3K7 binding protein 1. The protein encoded by this gene was identified as a regulator of the MAP kinase kinase kinase MAP3K7/TAK1, which is known to mediate various intracellular signaling pathways, such as those induced by TGF beta, interleukin 1, and WNT-1. This protein interacts and thus activates TAK1 kinase. It has been shown that the C-terminal portion of this protein is sufficient for binding and activation of TAK1, while a portion of the N-terminus acts as a dominant-negative inhibitor of TGF beta, suggesting that this protein may function as a mediator between TGF beta receptors and TAK1. This protein can also interact with and activate the mitogen-activated protein kinase 14 (MAPK14/p38alpha), and thus represents an alternative activation pathway, in addition to the MAPKK pathways, which contributes to the biological responses of MAPK14 to various stimuli. Alternatively spliced transcript variants encoding distinct isoforms have been reported. [provided by RefSeq, Jul 2008] (NCBI Entrez Gene Database, 10454)

Genes (8):
PPARD PPP3CB PRKAA1 TAB1 MAP3K7 ATF2 MAPK14 TAB2
